Gene set: Colorectal cancer
Species: Homo sapiens
Database: Enrichr library Jensen DISEASES
Set type: genes associated with a disease
Resource: http://diseases.jensenlab.org/

Genes (17):
CA7, NEUROG1, POLE, UNC5C, NTN1, TMEM8B, GCNA, APBA1, CACNA1G, NDRG4, CYP2W1, GUCY2C, TOMM34, AFAP1, CCAT1, ESR1, NEO1
